familial hyperaldosteronism III
Homo sapiens, Alliance of Genome Resources disease annotations

A familial hyperaldosteronism characterized by hypertension secondary to massive adrenal mineralocorticoid production that has material basis in heterozygous mutation in the KCNJ5 gene on chromosome 11q24.

Identifier: DOID:0061248
Synonyms: familial hyperaldosteronism type 3; Familial Hyperaldosteronism, Type III; FH3; FH III; HALD3
Parent terms: is a autosomal dominant disease; is a familial hyperaldosteronism
Evidence codes: IAGP association of genotype and phenotype

Associated genes (1):
- KCNJ5 (potassium inwardly rectifying channel subfamily J member 5): implicated, IAGP
